Organism: Homo sapiens
Source: GTRD 20.06
Method: at least one ChIP-seq meta-cluster of the factor in the promoter, -1000 to +100 bp from the transcription start site

Bound genes (130):
- ENSG00000254732
- ENSG00000225760
- LOC101928782 (uncharacterized LOC101928782)
- SLC39A11 (solute carrier family 39 member 11)
- RPL37 (ribosomal protein L37)
- ORMDL1 (ORMDL sphingolipid biosynthesis regulator 1)
- CDK20 (cyclin dependent kinase 20)
- CNTNAP2 (contactin associated protein 2)
- PRC1 (protein regulator of cytokinesis 1)
- NRL (neural retina leucine zipper)
- KAT6B (lysine acetyltransferase 6B)
- MTMR12 (myotubularin related protein 12)
- SEMA7A (semaphorin 7A (JohnMiltonHagen blood group))
- CROCCP3 (CROCC pseudogene 3)
- ENSG00000279613
- MAFK (MAF bZIP transcription factor K)
- LIG4 (DNA ligase 4)
- MIR615 (microRNA 615)
- FIGNL1 (fidgetin like 1)
- ENSG00000203441
- PCYT1A (phosphate cytidylyltransferase 1A, choline)
- CASP9 (caspase 9)
- GPN3 (GPN-loop GTPase 3)
- GBA1 (glucosylceramidase beta 1)
- AK2 (adenylate kinase 2)
- DCAF11 (DDB1 and CUL4 associated factor 11)
- NEAT1 (nuclear paraspeckle assembly transcript 1)
- SELENOH (selenoprotein H)
- VPS35L (VPS35 endosomal protein sorting factor like)
- DYNC2I2 (dynein 2 intermediate chain 2)
- AL022313.2
- ZIC2 (Zic family zinc finger 2)
- LOC124900275 (extensin-like)
- ENSG00000279901
- ENSG00000254929
- VGLL4 (vestigial like family member 4)
- LINC01315 (long independently transcribed non-coding RNA 1315)
- TSHZ2 (teashirt zinc finger homeobox 2)
- CRYBB2P1 (crystallin beta B2 pseudogene 1)
- TASOR (transcription activation suppressor)
- ENSG00000234685
- LRRC37B (leucine rich repeat containing 37B)
- ENSG00000275198
- SC5D (sterol-C5-desaturase)
- FRA10AC1 (FRA10A associated CGG repeat 1)
- EFNB2 (ephrin B2)
- SMIM2-AS1 (SMIM2 antisense RNA 1)
- BASP1 (brain abundant membrane attached signal protein 1)
- APOLD1 (apolipoprotein L domain containing 1)
- NXNL2 (nucleoredoxin like 2)
- SNAPC3 (small nuclear RNA activating complex polypeptide 3)
- FAM227B (family with sequence similarity 227 member B)
- FNTA (farnesyltransferase, CAAX box, subunit alpha)
- LINC02268 (long independently transcribed non-coding RNA 2268)
- AJ003147.1
- RNFT1-DT (RNFT1 divergent transcript)
- TSLIG1 (tRNA splicing ligase complex subunit 1)
- RPA1 (replication protein A1)
- PRKAB1 (protein kinase AMP-activated non-catalytic subunit beta 1)
- DTWD1 (DTW motif tRNA-uridine aminocarboxypropyltransferase 1)
- RRN3P1 (RRN3 pseudogene 1)
- PHF3 (PHD finger protein 3)
- PSMC2 (proteasome 26S subunit, ATPase 2)
- UBE3B (ubiquitin protein ligase E3B)
- NFIA (nuclear factor I A)
- TMEM237 (transmembrane protein 237)
- SPAG9 (sperm associated antigen 9)
- ENSG00000253553
- TOM1L1 (target of myb1 like 1 membrane trafficking protein)
- ABHD13 (abhydrolase domain containing 13)
- UBE3C (ubiquitin protein ligase E3C)
- TULP3 (TUB like protein 3)
- DLST (dihydrolipoamide S-succinyltransferase)
- MMP16 (matrix metallopeptidase 16)
- ISL2 (ISL LIM homeobox 2)
- ENSG00000253111
- ZNF768 (zinc finger protein 768)
- TM9SF2 (transmembrane 9 superfamily member 2)
- KCTD5 (potassium channel tetramerization domain containing 5)
- STAT6 (signal transducer and activator of transcription 6)
- PRMT2IP (PRMT2 interacting protein)
- CYP51A1-AS1 (CYP51A1 antisense RNA 1)
- LOC646012 (aurora kinase A interacting protein 1 pseudogene)
- TTC1 (tetratricopeptide repeat domain 1)
- HOMER1 (homer scaffold protein 1)
- DLC1 (DLC1 Rho GTPase activating protein)
- COX16 (cytochrome c oxidase assembly factor COX16)
- NR3C1 (nuclear receptor subfamily 3 group C member 1)
- FAM8A1 (family with sequence similarity 8 member A1)
- GABARAPL1 (GABA type A receptor associated protein like 1)
- AL512791.1
- KCTD10 (potassium channel tetramerization domain containing 10)
- POLR3H (RNA polymerase III subunit H)
- SLC39A13 (solute carrier family 39 member 13)
- RBBP4 (RB binding protein 4, chromatin remodeling factor)
- ENSG00000217801
- ZNF592 (zinc finger protein 592)
- INTS12 (integrator complex subunit 12)
- ARID2 (AT-rich interaction domain 2)
- CACNB4 (calcium voltage-gated channel auxiliary subunit beta 4)
- WDR45B (WD repeat domain 45B)
- TRAPPC9 (trafficking protein particle complex subunit 9)
- DNAJC2 (DnaJ heat shock protein family (Hsp40) member C2)
- VWA8-AS1 (VWA8 antisense RNA 1)
- IBA57 (iron-sulfur cluster assembly factor IBA57)
- VWA8 (von Willebrand factor A domain containing 8)
- SMYD4 (SET and MYND domain containing 4)
- PARP1 (poly(ADP-ribose) polymerase 1)
- Y_RNA
- PRKAA1 (protein kinase AMP-activated catalytic subunit alpha 1)
- SLC25A45 (solute carrier family 25 member 45)
- TMEM248 (transmembrane protein 248)
- ENSG00000264300
- CDC42EP4 (CDC42 effector protein 4)
- SLC25A6 (solute carrier family 25 member 6)
- IBA57-DT (IBA57 divergent transcript)
- GSTCD (glutathione S-transferase C-terminal domain containing)
- AC113398.2
- CYC1 (cytochrome c1)
- TFDP1 (transcription factor Dp-1)
- MTG1 (mitochondrial ribosome associated GTPase 1)
- ENSG00000120709
- ENSG00000244573
- PMS1 (PMS1 homolog 1, mismatch repair system component)
- ENSG00000278922
- TPM3 (tropomyosin 3)
- CLIC4 (CLIC family member 4)
- RNFT1 (ring finger protein, transmembrane 1)
- AVPI1 (arginine vasopressin induced 1)
- TMEM59L (transmembrane protein 59 like)

Factor: ZBTB1 (zinc finger and BTB domain containing 1)
